# nucleic acid binding

Organism: Candida albicans SC5314
Source: Gene Ontology annotations
Aspect: molecular function
Further genes annotated only to more specific terms: 787
Evidence codes: IEA electronic annotation; NAS non-traceable author statement

Binding to a nucleic acid.

Genes annotated directly (1):
- GIS2 (mRNA-binding translational activator): enables, NAS PMID:15387822; IEA

Genes annotated directly: enables, IEA (188):
CAALFM_C504920CA CAALFM_C104790WA HAS1 SUB2 PRP24 NOP15 CAALFM_C207510WA RPC11 MSL5 CAALFM_C110190WA TIF35 CAALFM_C305990CA RAD3 CAALFM_C109790CA CAALFM_C202540WA CAALFM_C700200WA SEN15 CAALFM_C114050CA CAALFM_C500280CA CAALFM_CR02590CA FPG1 NOP8 CAALFM_C400740WA YHC1 CIRT4B
POP2 CAALFM_C206320WA CAALFM_CR04270CA REX2 CAALFM_C304410CA CAALFM_CR07680CA CAALFM_C406660WA CAALFM_C700220WA TRY2 CAALFM_C111900CA CAALFM_C111300CA NPL3 CAALFM_C504480CA CAALFM_C307100CA KEM1 CAALFM_C107090CA CAALFM_C112880CA CAALFM_CR03240CA CAALFM_C305150WA CAALFM_C100200CA CAALFM_C702600CA CHR1 CAALFM_C201800WA PRP11 MSK1
CAALFM_C200350WA DHH1 CAALFM_C304590WA CAALFM_C403230CA NOP4 CAALFM_C204120CA CAALFM_C205670CA CAALFM_C305880CA DBP7 NOT4 RNH35 CAALFM_C209650WA CAALFM_C210810WA DRS1 MUD2 DBP3 CAALFM_CR03230WA CAALFM_C105220CA POL93 REV3 SBP1 NRP1 GBP2 CAALFM_CR08400CA CAALFM_C306830CA
CAALFM_C202710CA DBP2 CAALFM_C404520WA CAALFM_CR08410WA POL2 DED81 CAALFM_C111280WA CAALFM_C603910CA PIN4 DED1 SEN2 WHI3 SKI2 CAALFM_C404620CA CAALFM_C201240CA POL1 CAALFM_C501930WA HCA4 PBP2 CAALFM_C111860WA CCE1 CAALFM_C303310CA RRP6 CAALFM_C403850WA CAALFM_C603380WA
BRR2 CAALFM_C602880WA NAB3 CAALFM_C305160CA NAM8 CAALFM_C604240WA FAL1 CAALFM_C401650CA CAALFM_C304230WA CAALFM_C111050WA DBP6 PRP13 CAALFM_C200410CA CAALFM_C102900CA DPS1-1 CAALFM_C700250CA CAALFM_C402430WA CAALFM_C305140CA CAALFM_C502070CA CAALFM_CR03620CA TIF3 LHP1 SGS1 KRS1 CAALFM_CR08080WA
HSH49 CAALFM_C109070WA PDC2 DBF4 PRP5 CAALFM_C601040CA CAALFM_C301560WA RPS18 CAALFM_C602380WA CAALFM_C104030WA CAALFM_C204110WA CAALFM_C101850CA DBP5 CAALFM_C207200WA RAT1 FGR44 CAALFM_C601890CA CAALFM_C104990CA REX3 MSS116 POL3 CAALFM_C305540CA CAALFM_C603260WA ORF298 SUI2
PRT1 PSP2 SPB4 SET1 CAALFM_C104120CA CAALFM_C302020WA KRR1 CAALFM_CR09740WA CAALFM_C404930CA CAALFM_C504470CA CAALFM_C102450CA NOP6 CAALFM_C101860WA CAALFM_C300660WA RPB7 CAALFM_C300030CA CAALFM_CR08900CA CAALFM_C403460CA CAALFM_C602690CA RNH1 SLR1 RPA12 AGO1 CAALFM_C100160CA CAALFM_C112440WA
CAALFM_C604290WA CAALFM_C306940WA CAALFM_CR10410CA DBP8 NOP13 CAALFM_C103370WA CAALFM_C404650WA ALA1 PRP22 CAALFM_C500790CA CAALFM_C305290CA CAALFM_C703400CA MAK5

Identifier: GO:0003676
Parent terms: is a binding
Child terms with annotated genes: transcription regulatory region nucleic acid binding (118); DNA binding (388); RNA binding (531); annealing activity (6)
